Organism: Homo sapiens
Source: Enrichr library DepMap CRISPR GeneDependency CellLines 2023
Set type: genes whose CRISPR knockout reduces the fitness of a cancer cell line
Resource: https://depmap.org/

Genes (477):
ABHD11, ACD, ADCK2, ADPRS, ADSS2, AGAP3, AKAP8L, AKTIP, ALDOC, ANKMY2, ANKRD17, ANP32E, APC, ARHGAP11A, ARMC10, ARPC5, ARPP19, ARTN, ASCC3, ATN1, ATP1B3, ATP23, ATP5MC1, ATP5ME, ATP5PO,
ATP6V0E1, B3GAT2, B4GALT3, BAD, BARD1, BAZ1B, BCAS3, BCDIN3D, BCL2L13, BIRC6, BLTP2, BRCA1, BRCA2, BRIP1, BRK1, BRMS1, BTAF1, BTG1, C11orf91, C12orf56, C16orf86, C16orf95, C17orf58, C22orf39, C2orf68,
C8orf33, CACNA1G, CACYBP, CALML6, CAPS, CASC3, CCDC142, CCDC71L, CD302, CDC25A, CDC42EP2, CDH15, CENPX, CERS2, CGAS, CHRAC1, CHST8, CIAO2A, CITED4, CKS2, CLK2, CLMP, CNIH4, CNOT6L, CNPY2,
COASY, COG4, COG6, COG7, COMMD2, COPS9, COQ2, COQ5, CORO6, COX11, CRYGD, CSH2, CSKMT, CYB561D1, CYC1, CYP27B1, DCAF10, DDI2, DDN, DFFB, DIAPH3, DIPK1A, DIPK1B, DMAC2L, DNAJC30,
DNLZ, DOLPP1, DPM3, DUSP22, DVL1, DYNLT4, ECHDC2, ECI1, EGR2, EIF3L, EIF5B, ELOA, ENDOG, ENKD1, ENTREP3, EPC2, EPOP, ERAL1, ERMN, EXO1, EXOC8, FAAP20, FAM162A, FANCF, FAR2,
FBXL6, FBXW9, FERMT2, FGFBP3, FGFR1OP2, FKBP1A, FLOT1, FOXO3, FPGS, GCFC2, GDE1, GDF11, GLI4, GLIPR1L1, GLRX3, GLRX5, GNAI2, GOLGA6D, GOLGA8N, GOLPH3, GOT2, GPR20, GPX8, GSDMD, GSTM3,
H1-2, H1-4, H1-8, H2AC21, H2AC25, H2AC7, H2AC8, H2BC18, H2BC3, H3-4, H3C11, H3C12, H4C1, HAPLN2, HCFC1R1, HEATR6, HELZ, HES3, HEXIM1, HIGD2A, HIPK1, HNRNPUL2, HOXA11, HOXB5, HOXB6,
HOXB9, HOXC10, HOXC11, HOXC4, HOXC9, HSD11B1L, HSD17B12, HSPA6, HUS1, IDH3A, IDI1, IGF1R, IGFBP3, INTS10, IPPK, IRF2BP1, IRS2, ISYNA1, ITGA6, JMJD6, KAT7, KCNE3, KCNK4, KCNQ1, KDM5A,
KHDC4, KIAA1328, KIAA2013, KIF18B, KISS1, KLF16, KLHL11, KLRC2, KNTC1, KRAS, KRTAP4-9, KRTAP9-6, L3MBTL1, LAMTOR4, LGALS3BP, LIMD2, LIN54, LIN7C, LIN9, LMNA, LMNB1, LRRC37A3, LRRC45, LRRC71, LRRC73,
LST1, LTAP1, LTF, MANF, MAP3K11, MAP6, MARCHF9, MATN1, MBD2, MBIP, MBNL1, MBTD1, MC1R, MDM2, MEAF6, MED10, MED19, MED24, MED25, METTL23, MGAT2, MICOS10, MIMS1, MRPL12, MRPL19,
MRPL44, MRPL48, MRPS26, MRPS31, MSRB1, MT1X, MT2A, MUC20, MYB, MYG1, MZT2A, NAA30, NAA38, NAF1, NAMPT, NAPRT, NCOA4, NDUFA1, NDUFA12, NDUFA2, NDUFA6, NDUFAF3, NDUFB4, NDUFB8, NDUFS1,
NDUFS2, NFKBIE, NIPA2, NIPAL2, NIPBL, NISCH, NME2, NMRAL1, NOA1, NOL3, NOXO1, NPB, NRAS, NSUN5, NT5C, NUDT16L1, NUFIP2, OR10H5, OR10K1, OR4N2, OR4N5, OVCA2, OVGP1, P3H1, PABIR1,
PAQR3, PAQR6, PDCD6, PDCD6IP, PDE12, PDF, PDS5A, PFDN4, PFKFB4, PGBDF, PHF12, PHF23, PHKG2, PIGH, PIGO, PIGS, PIGY, PKN2, PLEKHM1, POFUT4, POLE3, POLE4, POM121, PPIAL4G, PPM1G,
PPP1R3E, PPP4R3A, PRKAA2, PRKAB2, PRKRIP1, PSMG1, PTDSS1, PTGES3, PTK2, PYM1, PYURF, RAB14, RAB1A, RAB26, RASA4, RBM34, RDH5, RELA, RGS2, RHPN1, RILP, RMND5A, RNF168, RNF207, ROPN1L,
RPE65, RPIA, RPRML, RRAGA, RRAGC, RRP36, RSAD1, RSPH9, SACK1C, SCG5, SCNM1, SCRT1, SCYL1, SDHAF1, SEPHS2, SERF2, SFXN4, SHC1, SIKE1, SKAP1, SLC25A10, SLC25A38, SLC27A3, SLC3A2, SLC4A1AP,
SLFNL1, SLIRP, SMG8, SNAP29, SNRNP48, SNX21, SOS1, SOWAHC, SOX10, SPAG5, SPMAP1, SPPL2C, SRRM2, SRSF9, SSH2, SSTR4, STAT5A, STOX1, SUGP2, SUZ12, SWSAP1, SYNCRIP, TACC3, TADA2A, TAF1D,
TAFAZZIN, TARBP2, TBC1D16, TBX2, TCERG1, TCFL5, TEDC2, TEFM, TEN1, TENT4B, TEPSIN, TGOLN2, TIMMDC1, TKT, TLCD1, TM2D3, TMEM121B, TMEM161B, TMEM167A, TMEM216, TMEM276, TMEM97, TMSB10, TMX2, TNFRSF12A,
TOR1AIP2, TOR2A, TOX4, TPH2, TPRG1L, TSC22D2, TSSK6, TWF1, TXNL1, UBA6, UBE2O, UBE2Q1, UBE2V1, UBE2Z, UBFD1, UCHL5, UCN, ULBP3, UMPS, UNC119, UNC50, UQCC1, UQCC3, UQCRQ, USP32,
USP38, VCL, VCPKMT, VOPP1, WARS2, WDR26, WDR48, WDR54, WDR6, WDR83OS, WHAMM, WWTR1, XAGE3, XKR7, XYLT2, YEATS2, YPEL1, YWHAB, ZBTB24, ZBTB45, ZC3H12C, ZC3H13, ZFAND5, ZFC3H1, ZFX,
ZNF593, ZZZ3

Gene set: MM160113
